protein export from nucleus (GO:0006611)
Caenorhabditis elegans, WormEnrichr library GO Biological Process AutoRIF Predicted zscore

Set type: genes predicted for the term from their co-expression with genes already linked to it

Genes (200):
acr-5 aex-3 afd-1 ags-3 anoh-2 arrd-4 atf-7 B0228.6 B0250.12 baz-2 bet-1 bltp-2 bug-1 C06B8.7 C16H3.3 C29H12.6 C34F6.9 C39F7.5 cam-1 cbp-1 ceh-44 ceh-6 chd-3 chd-7 cls-3
cnt-2 coh-1 cpna-5 csk-1 cyk-1 daf-1 daf-19 daf-3 daf-5 ddr-2 dgk-3 din-1 dip-2 dpy-21 dpy-27 dsh-1 dyn-1 ebax-1 efn-4 egl-27 egl-30 epc-1 epg-7 F10E7.9 F20C5.6
F25G6.1 F26F12.3 F28E10.1 F33G12.6 F38B7.3 F46H5.4 F53C3.5 F54C8.6 fmil-1 gei-4 gei-8 gex-2 gid-1 glc-3 gogo-1 gpa-7 gpr-158 grk-1 hmp-1 hmr-1 hpk-1 hst-3.2 jac-1 jip-1 jnk-1
K09F5.6 K10C3.4 kvs-2 lat-1 ldb-1 let-526 lgl-1 lin-59 lin-66 lron-11 lst-6 lsy-12 M02E1.1 M03C11.1 mab-20 madd-2 magi-1 mapk-15 mbk-2 mfsd-6 mgl-3 mig-10 mig-38 miz-1 mtm-3
myrf-2 nca-2 ncam-1 nhl-3 nhr-20 nhr-4 nhr-46 nlr-1 nrx-1 nsy-1 nurf-1 ogt-1 olrn-1 osm-1 osm-3 pac-1 pbrm-1 pha-4 piki-1 pis-1 pkn-1 plx-2 pmk-2 pmk-3 pqn-41
ptp-3 qui-1 R04E5.8 R10F2.5 rbf-1 rbg-1 rbr-2 rgs-1 rig-4 rin-1 rpi-2 rpm-1 sax-3 sax-7 scd-1 sea-2 ser-3 set-16 sma-9 smk-1 snx-27 sop-2 sor-1 spat-3 spc-1
sup-26 sup-37 sur-2 swsn-7 syd-1 syd-2 T04C9.1 T28B11.1 tam-1 tbc-11 tbc-8 ten-1 toca-1 toe-4 tol-1 tres-1 trk-1 trpp-9 trr-1 twk-2 unc-103 unc-14 unc-16 unc-2 unc-26
unc-34 unc-40 unc-51 unc-70 unc-73 unc-79 vab-1 vab-15 vab-3 vps-50 W03G11.4 W05H9.2 wdfy-3 wnk-1 xpo-1 Y106G6G.2 Y39G10AR.11 Y43F8C.3 Y50D7A.8 Y54G2A.26 Y73F8A.5 zag-1 zfp-1 ZK1307.7 ztf-6
